GO term: actin monomer binding
Species: Dictyostelium discoideum
Database: Gene Ontology annotations
Description: Binding to monomeric actin, also known as G-actin.
Identifier: GO:0003785
Synonyms: G actin binding
Parent terms: is a actin binding
Aspect: molecular function
Evidence codes: IBA biological aspect of ancestor; IDA direct assay; IEA electronic annotation; TAS traceable author statement

Genes annotated directly (11):
- cofA (hypothetical protein): enables, TAS PMID:9118250
- comA (actin binding protein): enables, IDA PMID:3972891
- efa1B (elongation factor 1 beta): enables, IDA PMID:11479029
- efaAI (elongation factor 1 alpha): enables, IDA PMID:1666339; IEA
- efaAII (elongation factor 1 alpha): enables, IDA PMID:1666339; IEA
- hatA (actin binding protein): enables, TAS PMID:2914932
- proA (profilin I): enables, IDA PMID:1725525; IBA
- proB (profilin II): enables, IDA PMID:1725525; IBA
- sevA (hypothetical protein): enables, IDA PMID:1591239
- vilB (hypothetical protein): enables, IDA PMID:1333365
- wasA (Wiscott-Aldrich syndrome protein): enables, TAS PMID:15726806

Genes annotated directly: enables, IBA (9):
DDB_G0283161, DDB_G0282259, DDB_G0272855, DDB_G0277613, proC, DDB_G0282257, DDB_G0268406, DDB_G0269648, twfA
